Chromosome 17 deletion
Homo sapiens, Enrichr library Rare Diseases AutoRIF ARCHS4 Predictions

Set type: genes associated with a disease
Resource: https://amp.pharm.mssm.edu/geneshot/

Genes (200):
ABHD17A ACIN1 AGPAT3 AKT1 ANAPC2 ANKRD52 ANXA11 ANXA6 APH1A ARAP1 ARHGAP45 ARHGEF1 ARHGEF18 ARHGEF2 ASXL1 ATN1 ATP13A1 ATP8B2 ATXN2L ATXN7L3 BAG6 BTBD2 CABIN1 CAMTA2 CARM1
CARMIL2 CCAR2 CENPB CHD3 CHPF2 CIC CLASRP CLCN7 CMTR1 CNOT3 CPSF7 CRTC2 CSK CSNK1G2 CTDSP1 CTDSP2 CUL9 CYTH1 DCAF15 DDX17 DENND4B DGKZ DNM2 EHBP1L1 EML3
ERF FAM53B FBRS GAK GANAB GNAI2 GNB1 GNB2 GRK2 GRK6 HDAC10 HDAC7 HIRA HNRNPL HNRNPUL1 HNRNPUL2 HTT INO80E INPPL1 INTS1 IQSEC1 ISY1-RAB43 KCNAB2 KDM2A KDM5C
KHNYN KLF13 KLF16 KMT2B LASP1 LDB1 LENG8 LMF2 LRCH4 LRP10 MAN2C1 MAPK8IP3 MAPKAPK2 MCM3AP MEF2D MGAT1 MGRN1 MINK1 MKNK2 MLLT6 MOGS MPRIP MTA2 MXD4 MYH9
MYO1G MYO9B NBEAL2 NCOR2 NDOR1 NELFB NEURL4 NLRC5 NOP53 NOP9 NUCB1 NUMA1 NUP210 OGFR PACS1 PBX2 PCNX3 PHRF1 PIEZO1 PIP5K1C PKD1P1 PKN1 PLCG1 PLEKHM2 PNPLA6
POLR2A POM121 PPP1R12C PPP1R9B PPP6R1 PPP6R2 PRKACA PRKCSH PRPF19 PRR12 PRRC2A PTK2B PTPN23 RAB35 RAB5C RAPGEF1 RASA3 RAVER1 REXO1 RP11-958N24.1 RUSF1 RXRB SART1 SBF1 SBNO2
SCAF1 SDF4 SEC16A SEC61A1 SEPTIN9 SF1 SF3A2 SH3BP1 SH3BP5L SIN3B SKI SLC12A4 SLC38A10 SMG5 SNRNP70 SRCAP SRRM2 STAT6 SUN2 SUPT6H SYMPK SZRD1 TAOK2 TATDN2 TBC1D2B
TBC1D9B TGFB1 TGOLN2 TLN1 TMC6 TMEM259 TPCN1 TRAPPC10 TRAPPC14 TRRAP TYK2 U2AF2 UBTF UPF1 USF2 USP19 WDR81 WDTC1 XAB2 ZC3H7B ZMIZ2 ZNF316 ZNF592 ZNF865 ZSWIM8
